SHROOM2 (Homo sapiens): relations recorded in MSigDB transcription factor motif sets

SHROOM2 has its expression controlled by E2F1; FOXA1; FOXO4; MAZ; MEIS1; TCF3.